Structure: adult persistent motor neuron 13-Ib A3
Species: Drosophila melanogaster
Database: Alliance of Genome Resources curated wild-type expression
Description: Motor neuron of the adult that develops from the larval VL2 motor neuron (MN13-Ib) in abdominal segment 3. During metamorphosis, it is remodeled to target an adult abdominal ventral muscle. This neuron persists into adulthood (Banerjee et al., 2016).
Identifier: FBbt:00047500
Parent terms: is a lineage NB3-1 primary motor neuron; is a adult persistent motor neuron

Genes expressed here (1):
- exex (extra-extra): (pupal stage P6, in situ reporter) PMID:27168166; (adult stage, in situ reporter) PMID:27168166; 1 more
